Organism: Homo sapiens
Source: Enrichr library Rare Diseases AutoRIF Gene Lists
Set type: genes associated with a disease
Resource: https://amp.pharm.mssm.edu/geneshot/

Genes (100):
AGA, AHR, ALK, APC, ARC, ASL, ATM, B2M, BAD, BAX, BCL2, BCL2L1, BCL6, BCR, BID, BOLL, BRAF, BTK, CARD11, CARS1, CASP3, CCL17, CCND1, CD14, CD163,
CD19, CD2, CD22, CD27, CD274, CD28, CD34, CD37, CD38, CD4, CD40, CD44, CD5, CD68, CD7, CD79A, CD79B, CDKN2A, CRP, CTLA4, CXCL13, CXCR4, EFS, EGFR, EZH2,
FAS, FOXP3, GALE, GAN, HDC, HLA-A, HLA-B, HLA-DRB1, HP, IL10, IL6, IRF4, ITCH, JAK2, KIT, KY, MKI67, MTHFR, MTOR, MUM1, MYC, MYD88, NODAL, NOTCH1, NRM,
PAX5, PDCD1, PDCD1LG2, PML, POLE, POR, PRDM1, PTEN, PTS, REL, REN, RHO, SCT, SRC, STAT1, STAT3, STAT6, SYK, TG, TLE5, TNF, TNFAIP3, TP53, VEGFA, XPO1

Gene set: Hodgkin lymphoma
